# Kinome_852

Organism: Homo sapiens
Source: DSigDB
Evidence: kinase inhibitor profiling, Roche panel

Targets (1):
- CLK4 (CDC like kinase 4): Ki 5.01187 nM
